osteogenesis imperfecta type 16
Rattus norvegicus, Rat Genome Database disease ontology annotations

An osteogenesis imperfecta that has material basis in contiguous gene deletion on chromosome 11p11.

Identifier: DOID:0110345
Synonyms: chromosome 11p11.2 deletion syndrome 91.3-KB; OI16; osteogenesis imperfecta type XVI
Parent terms: is a osteogenesis imperfecta
Evidence codes: ISO sequence orthology

Genes annotated directly (1):
- Creb3l1 (cAMP responsive element binding protein 3-like 1): ISO from OMIM; ISO from ClinVar PMID:24033266
